# Calcitonin family receptor complex

Organism: Homo sapiens
Source: Enrichr library Jensen COMPARTMENTS
Set type: proteins located in a subcellular compartment
Resource: http://compartments.jensenlab.org/

Genes (59):
- NPS (neuropeptide S)
- COLQ (collagen like tail subunit of asymmetric acetylcholinesterase)
- CREM (cAMP responsive element modulator)
- NPY1R (neuropeptide Y receptor Y1)
- TRPV2 (transient receptor potential cation channel subfamily V member 2)
- TACR2 (tachykinin receptor 2)
- RHAG (Rh associated glycoprotein)
- PCP4 (Purkinje cell protein 4)
- RBP4 (retinol binding protein 4)
- NPY2R (neuropeptide Y receptor Y2)
- PAM (peptidylglycine alpha-amidating monooxygenase)
- AMY2B (amylase alpha 2B)
- VIP (vasoactive intestinal peptide)
- FOS (Fos proto-oncogene, AP-1 transcription factor subunit)
- SHPK (sedoheptulokinase)
- TRPV4 (transient receptor potential cation channel subfamily V member 4)
- P2RX3 (purinergic receptor P2X 3)
- AQP8 (aquaporin 8)
- SCN11A (sodium voltage-gated channel alpha subunit 11)
- ACKR5 (atypical chemokine receptor 5)
- RAMP1 (receptor activity modifying protein 1)
- NTRK1 (neurotrophic receptor tyrosine kinase 1)
- TRPM7 (transient receptor potential cation channel subfamily M member 7)
- SLC45A2 (solute carrier family 45 member 2)
- CRCP (CGRP receptor component)
- CREB1 (cAMP responsive element binding protein 1)
- ACHE (acetylcholinesterase (Yt blood group))
- MAGT1 (magnesium transporter 1)
- NPY (neuropeptide Y)
- KNG1 (kininogen 1)
- CALCA (calcitonin related polypeptide alpha)
- VIPR1 (vasoactive intestinal peptide receptor 1)
- CALCRL (calcitonin receptor like receptor)
- SCARF1 (scavenger receptor class F member 1)
- RAMP2 (receptor activity modifying protein 2)
- TACR1 (tachykinin receptor 1)
- CA7 (carbonic anhydrase 7)
- CRTC1 (CREB regulated transcription coactivator 1)
- TAC1 (tachykinin precursor 1)
- HTR1F (5-hydroxytryptamine receptor 1F)
- VIPR2 (vasoactive intestinal peptide receptor 2)
- EBF1 (EBF transcription factor 1)
- SST (somatostatin)
- RAMP3 (receptor activity modifying protein 3)
- ADM (adrenomedullin)
- CALCR (calcitonin receptor)
- AIF1 (allograft inflammatory factor 1)
- CCKBR (cholecystokinin B receptor)
- TRPV1 (transient receptor potential cation channel subfamily V member 1)
- ADM2 (adrenomedullin 2)
- ADCYAP1R1 (ADCYAP receptor type I)
- U2SURP (U2 snRNP associated SURP domain containing)
- ADO (2-aminoethanethiol dioxygenase)
- LEP (leptin)
- DUSP5 (dual specificity phosphatase 5)
- ATP5F1B (ATP synthase F1 subunit beta)
- GAST (gastrin)
- CD207 (CD207 molecule)
- A4GALT (alpha 1,4-galactosyltransferase (P1PK blood group))
